# negative regulation of oocyte maturation (GO:1900194)

Organism: Mus musculus
Source: miEAA, GO Annotations indirect mature

microRNAs (4):
- mmu-miR-135a-5p
- mmu-miR-135b-5p
- mmu-miR-335-3p
- mmu-miR-543-3p
